nicotinic acid CTD 00006387
Homo sapiens, Enrichr library DSigDB

Set type: genes related to a drug: targets, kinase assay hits, perturbation signatures and literature links
Resource: http://tanlab.ucdenver.edu/DSigDB/DSigDBv1.0/

Genes (55):
PTGDS, PPARG, SCARB1, F2R, PTGS1, PARP1, PTGDR, VCAM1, TGFB1, SERPINE1, AHSG, GCG, PRKAA2, APOB, CEBPA, ATP5F1B, RETN, ICAM1, ABCA1, PECAM1, TNF, LPA, CYP3A4, AGT, RELA,
CYP2C9, SIRT4, IL6, VTN, LEP, IFNG, CEBPD, HCAR3, CRP, MAPK1, GH1, APOA1, CYP1A2, FASN, CYP2D6, PLA2G7, HCAR2, CPT2, CYP2C19, CCL2, SIRT2, LIPE, PPARA, NR1H3, PPARGC1A,
CXCL8, MAPK3, ADIPOQ, IL1B, DGAT2
